Hypoglycemic seizures
Homo sapiens, DisGeNET, all sources

UMLS: C0877056
Class: Disease or Syndrome

Score 0.1 to 0.3 (19):
- AKT2 (AKT serine/threonine kinase 2)
- GCK (glucokinase)
- GLUD1 (glutamate dehydrogenase 1)
- HADH (hydroxyacyl-CoA dehydrogenase)
- INSR (insulin receptor)
- MC2R (melanocortin 2 receptor)
- PCSK1 (proprotein convertase subtilisin/kexin type 1)
- PHKA2 (phosphorylase kinase regulatory subunit alpha 2)
- PHKG2 (phosphorylase kinase catalytic subunit gamma 2)
- POMC (proopiomelanocortin)
- PROP1 (PROP paired-like homeobox 1)
- SLC16A1 (solute carrier family 16 member 1)
- STAR (steroidogenic acute regulatory protein)
- ABCC8 (ATP binding cassette subfamily C member 8)
- TBX19 (T-box transcription factor 19)
- TXNRD2 (thioredoxin reductase 2)
- POGZ (pogo transposable element derived with ZNF domain)
- NNT (nicotinamide nucleotide transhydrogenase)
- MRAP (melanocortin 2 receptor accessory protein)
